Gene set: negative regulation of histone modification
Species: Homo sapiens
Database: Harmonizome dataset GO Biological Process Annotations 2015
Description: Any process that stops, prevents, or reduces the frequency, rate or extent of the covalent alteration of a histone. (Gene Ontology, GO_0031057)
Link: http://amigo.geneontology.org/amigo/term/GO:0031057
Set type: biological process

Genes (33):
ATG5, ATG7, BCOR, BRCA1, CTBP1, DNMT1, DNMT3B, FOXP3, JARID2, KDM1A, KDM3A, KDM5A, MACROH2A1, MECP2, MTF2, NOC2L, OTUB1, PAX5, PHF1, SET, SIN3A, SIRT1, SKI, SNCA, SPI1,
SUPT6H, TAF7, TRIP12, TWIST1, UBE2B, UBR5, UCN, USP17L2
